Organism: Homo sapiens
Source: DISEASES (Jensen lab), knowledge channel; confidence from 1 to 5

Genes annotated directly (1):
- FMR1 (fragile X messenger ribonucleoprotein 1): confidence 5, MedlinePlus

Term: fragile X-associated tremor/ataxia syndrome
A X-linked hereditary ataxia that is characterized by adult-onset progressive intention tremor and gait ataxia, has material basis in expanded trinucleotide repeat of the FMR1 gene that results in a toxic gain of function of FMR1 RNA.
Identifier: DOID:0050879
Synonyms: Fragile X Tremor Ataxia Syndrome; FXTAS; FXTAS syndrome
Parent terms: is a X-linked hereditary ataxia; is a fragile X syndrome; is a Tremor
